Organism: Caenorhabditis elegans
Source: Alliance of Genome Resources disease annotations
Evidence codes: IEA electronic annotation

Associated genes (1):
- tctn-1 (Tectonic domain-containing protein): implicated via orthology, IEA based on TCTN3 (Hsa)

Disease: orofaciodigital syndrome IV
An orofaciodigital syndrome that is characterized by dysmorphic facies, the development of harmartomas of the tongue, polydactyly and limb dysplasia, has material basis in autosomal recessive inheritance of mutations in the TCTN3 gene.
Identifier: DOID:0060374
Synonyms: Baraitser-Burn syndrome; Mohr-Majewski Syndrome; OFD4; OFDS IV; OFD Syndrome, Baraitser-Burn Type; OFD syndrome with tibial defects
Parent terms: is a autosomal recessive disease; is a orofaciodigital syndrome
